Disease: X-linked monogenic disease
Species: Xenopus laevis
Database: Alliance of Genome Resources disease annotations
Description: A monogenic disease that has material basis in mutations in genes on the X chromosome.
Identifier: DOID:0050735
Synonyms: Genetic Diseases, X Chromosome Linked; X-linked disease; X-linked genetic disease; X-linked inheritance
Parent terms: is a monogenic disease
Child terms with annotated genes: X-linked nonsyndromic deafness (8); Ogden syndrome (2); X-linked hereditary ataxia (4); congenital nonspherocytic hemolytic anemia 1 (2); dilated cardiomyopathy 3C (2); X-linked cleft palate with or without ankyloglossia (2); developmental and epileptic encephalopathy 90 (2); X-linked spermatogenic failure 4 (1); X-linked dominant disease (80); X-linked recessive disease (249); ovarian dysgenesis 2 (1); reducing body myopathy 1B (2); primary ovarian insufficiency 1 (2); cataract 40 (2); retinitis pigmentosa 3 (4); retinitis pigmentosa 2 (2); X-linked cone-rod dystrophy 1 (1); X-linked exudative vitreoretinopathy 2 (2); X-linked cardiac valvular dysplasia (2); 46,XY sex reversal 2 (2); X-linked panhypopituitarism (2); Melnick-Needles syndrome (2); syndromic microphthalmia 13 (2); Abruzzo-Erickson syndrome (2); X-linked reticulate pigmentary disorder (1); Meester-Loeys syndrome (2); congenital bilateral absence of vas deferens (4); X-linked thrombophilia due to factor IX defect (2); McLeod syndrome (1); X-linked retinitis pigmentosa and sinorespiratory infections (1); alpha-thalassemia myelodysplasia syndrome (2); terminal osseous dysplasia (2); corpus callosum agenesis-abnormal genitalia syndrome (2); X-linked lissencephaly 2 (2); X-linked lissencephaly 1 (2); Fabry disease (6); androgen insensitivity syndrome (3); combined T cell and B cell immunodeficiency (33); Isolated Noncompaction of the Ventricular Myocardium (8); X-Linked Macular Dystrophy (1); X-Linked Intellectual Developmental Disorders (180); Congenital Heart Defects, X-Linked (2); Epilepsy, X-linked, with or without impaired intellectual development and dysmorphic features (2); ornithine carbamoyltransferase deficiency (1); Choroideremia (2)
Further genes annotated only to more specific terms: 450
Evidence codes: IEA electronic annotation

Associated genes (3):
- ar.L (androgen receptor L homeolog): implicated via orthology, IEA based on AR (Hsa)
- ikbkg.L (inhibitor of nuclear factor kappa B kinase subunit gamma L homeolog): implicated via orthology, IEA based on IKBKG (Hsa)
- l1cam.S (L1 cell adhesion molecule S homeolog): implicated via orthology, IEA based on L1CAM (Hsa)
